Organism: Homo sapiens
Source: DoRothEA, low-confidence levels D and E
Confidence scale: A (highest, curated) to E (lowest, predicted from motifs or co-expression)

Confidence E, positive mode of regulation (131):
MTHFSD, PPIL3, TEFM, ZNF681, TIA1, GDAP2, WDR5B, ZNF518A, METTL17, ZNF138, PTCD2, ZNF184, TMEM81, DUSP28, CEP43, ABCC10, MTRF1, CASP6, RBL1, MCM9, HARS2, SIRT5, FANCL, SETD4, BTN3A3,
ZNF879, BUB3, ZNF284, NOL12, TRIM68, SWT1, ZNF680, ZNF823, TLR5, FBXL4, PWWP2A, GPBP1L1, TFB1M, GIN1, ZNF260, SANBR, RAVER2, NAB1, SNRNP48, FANCG, MTMR3, ZNF140, COMMD3, C1orf50, ZFP82,
ZNF211, SLC25A40, ZMYM1, FIGNL1, PPP1R37, FASTK, ZNF30, KRABD4, PPID, TRIM59, NVL, ZNF253, OMA1, ZNF793, ZNF586, ZNF691, SASS6, ZNF485, SNAPC3, C9orf85, CMTR2, TMEM68, ZNF91, MRPS31, SUPT20H,
MKS1, SPATA33, ZNF607, ERCC6, BAG4, RCCD1, ZNF44, SLC35A1, MRPL46, CEP162, ZNF180, RNF34, KRT10-AS1, RBM4B, RBM48, ZNF816, ZNF684, DCAF17, ZNF774, XPNPEP3, ANKMY2, ZKSCAN4, THNSL1, ZNF780A, ZNF563,
MTERF1, ZNF225, ZNF527, COG4, CLDN12, ZNF799, NUP42, CPOX, MED17, MITD1, TBCK, TTC5, PPP1R21, TMEM260, ZFP14, ZSCAN26, THAP9, TRMT13, FSAF1, AASDH, ARV1, EXD2, CCNA2, JRKL, HEMK2,
ZFP62, INTS4, FAM185A, LYL1, ZNF133, PGBD2

Transcription factor: ZNF443 (zinc finger protein 443)
